adenoid cystic carcinoma
Homo sapiens, Alliance of Genome Resources disease annotations

An adenocarcinoma that is characterized by bands or cylinders of hyalinized or mucinous stroma separating or surrounded by nests or cords of small epithelial cells.

Identifier: DOID:0080202
Synonyms: adenocystic carcinoma; adenocystic carcinomas; adenoid cystic carcinomas; cylindroma; cylindromas
Parent terms: is a carcinoma; is a tonsil cancer
Child terms with annotated genes: salivary gland adenoid cystic carcinoma (3)
Evidence codes: IAGP association of genotype and phenotype; IEP expression pattern; IMP mutant phenotype

Associated genes (8):
- ATR (ATR checkpoint kinase): implicated, IMP PMID:32001675
- KDM6A (lysine demethylase 6A): implicated, IAGP PMID:31483290; IAGP PMID:23685749
- KMT2C (lysine methyltransferase 2C): implicated, IAGP PMID:31483290
- NTRK3 (neurotrophic receptor tyrosine kinase 3): implicated, IMP PMID:23027130
- SLC3A2 (solute carrier family 3 member 2): marker, IEP PMID:23516127
- SLC7A5 (solute carrier family 7 member 5): marker, IEP PMID:23516127
- TP53 (tumor protein p53): marker, IEP PMID:16249115
- XRN2 (5'-3' exoribonuclease 2): implicated, IAGP PMID:21692051

Further genes annotated to more specific terms (3):
MIR155 MTUS1 UCHL1
